Organism: Xenopus laevis
Source: Alliance of Genome Resources disease annotations
Evidence codes: IEA electronic annotation

Associated genes (1):
- ikbkb.L (inhibitor of kappa light polypeptide gene enhancer in B-cells, kinase beta L homeolog): implicated via orthology, IEA based on IKBKB (Hsa)

Disease: immunodeficiency 15A
A combined T cell and B cell immunodeficiency characterized by immune dysregulation, combined T and B cell deficiency, inflammation, and epithelial defects that has material basis in heterozygous missense mutation in the IKBKB gene on chromosome 8p11.21.
Identifier: DOID:0111960
Synonyms: IMD15A
Parent terms: is a autosomal dominant disease; is a combined T cell and B cell immunodeficiency; is a IMMUNODEFICIENCY 15
